# retinitis pigmentosa 90

Organism: Homo sapiens
Source: GenCC gene-disease validity submissions

Genes (1):
- IDH3A (isocitrate dehydrogenase (NAD(+)) 3 catalytic subunit alpha): strong (autosomal recessive, Labcorp Genetics (formerly Invitae)) PMID:23876293 PMID:28412069; strong (autosomal recessive, PanelApp Australia) PMID:28412069 PMID:30058936

Identifier: MONDO:0033563
